Organism: Candida dubliniensis CD36
Source: Gene Ontology annotations
Aspect: molecular function
Evidence codes: IEA electronic annotation

Genes annotated directly (1):
- CD36_60900 (uncharacterized protein): enables, IEA

GO term: sterol transfer activity
Removes a sterol from a membrane or a monolayer lipid particle, transports it through the aqueous phase while protected in a hydrophobic pocket, and brings it to an acceptor membrane or lipid particle.
Identifier: GO:0120015
Synonyms: sterol carrier activity
Parent terms: is a lipid transfer activity
